# ERBSTATIN

Organism: Homo sapiens
Source: Harmonizome dataset DGIdb Drug Targets 2026
Set type: drug
Association: protein-drug associations by data aggregation and curation
Measurement: association by data aggregation

Genes (14):
SLC5A7, PKM, L3MBTL1, TDP1, POLH, APEX1, FEN1, POLI, ATXN2, POLK, BAZ2B, MAPT, KDM4A, EHMT2

Link: https://dgidb.org/results?searchType=drug&searchTerms=ERBSTATIN
